Organism: Homo sapiens
Source: Enrichr library PFOCR Pathways 2023
Set type: genes read from a pathway figure of a published paper
Resource: https://pfocr.wikipathways.org/

Genes (12):
C1S, C1S1, C1S2, C3, C4A, C4B, C5, C6, C7, C9, MNS1, TCN1

Set: PMC5306369 F1
Study: PMC5306369
